GO term: target-directed miRNA degradation
Species: Gallus gallus
Database: Gene Ontology annotations
Description: The process in which a miRNA is targeted for degradation by a non-coding RNA or mRNA. The binding of an RNA to a target miRNA within a RISC complex results in either ubiquitin-mediated degradation of AGO protein or the displacement of the 3' end of the miRNA, exposing it to nucleases.
Identifier: GO:0140958
Synonyms: target-directed microRNA degradation; TDMD
Parent terms: is a miRNA catabolic process; is a post-transcriptional gene silencing; is a negative regulation of miRNA-mediated gene silencing
Aspect: biological process
Evidence codes: IBA biological aspect of ancestor; IEA electronic annotation

Genes annotated directly (2):
- ELOB (elongin B): involved in, IBA; IEA
- PAPD4 (poly(A) RNA polymerase D4, non-canonical): involved in, IEA
